Organism: Mus musculus
Source: miEAA, miRWalk GO mature

microRNAs (25):
mmu-miR-149-5p, mmu-miR-301b-3p, mmu-miR-15a-5p, mmu-miR-34b-5p, mmu-miR-190a-5p, mmu-miR-9-5p, mmu-miR-223-3p, mmu-miR-324-3p, mmu-miR-541-5p, mmu-miR-181a-5p, mmu-miR-362-5p, mmu-miR-30e-5p, mmu-miR-7b-5p, mmu-miR-24-3p, mmu-miR-124-3p, mmu-miR-136-5p, mmu-miR-19b-3p, mmu-let-7b-5p, mmu-miR-155-5p, mmu-miR-297a-5p, mmu-miR-26a-5p, mmu-miR-425-5p, mmu-miR-17-5p, mmu-miR-758-3p, mmu-miR-340-5p

microRNA set: GO0016192 vesicle mediated transport
